superpathway of methionine degradation
Homo sapiens, HumanCyc, ConsensusPathDB

Genes (19):
AHCY, AHCYL1, AHCYL2, BCKDHA, BCKDHB, CBS, CDO1, CTH, DBT, DLD, GOT1, MAT1A, MAT2A, MAT2B, MCEE, MMUT, PCCA, PCCB, SUOX
